GO term: vesicle docking activity
Species: Bos taurus
Database: Gene Ontology annotations
Description: The binding activity of a protein that directly mediates the stable attachment of a transport vesicle to a target membrane, bringing the two membranes into close apposition.
Identifier: GO:0160321
Parent terms: is a membrane-membrane adaptor activity
Aspect: molecular function
Evidence codes: IEA electronic annotation; ISS sequence or structural similarity

Genes annotated directly (2):
- YKT6 (YKT6 v-SNARE homolog): enables, ISS
- TPRG1L (tumor protein p63 regulated 1 like): enables, IEA
